Disease: spinal muscular atrophy with lower extremity predominant 1
Species: Xenopus tropicalis
Database: Alliance of Genome Resources disease annotations
Description: A spinal muscular atrophy with lower extremity predominance that has material basis in heterozygous mutation in the DYNC1H1 gene on chromosome 14q32.
Identifier: DOID:0070351
Synonyms: Kugelberg-Welander syndrome, autosomal dominant; lower extremity-predominant spinal muscular atrophy 1, autosomal dominant; proximal juvenile spinal muscular atrophy, autosomal dominant; SMA-LED; SMALED1; Spinal Muscular Atrophy, Childhood, Proximal, Autosomal Dominant
Parent terms: is a spinal muscular atrophy with lower extremity predominant
Evidence codes: IEA electronic annotation

Associated genes (1):
- dync2h1 (dynein, cytoplasmic 2, heavy chain 1): implicated via orthology, IEA based on DYN1 (Sce)
